Factor: HOXA5 (homeobox A5) (part 2 of 2)
Species: Homo sapiens
Database: GTRD 20.06
Method: at least one ChIP-seq meta-cluster of the factor in the promoter, -1000 to +100 bp from the transcription start site

Bound genes, continued:
LOC124904917, BZW2, CIMIP2C, MCF2L, CRKL, FH, GAA, CYP4F12, MTERF4, SNORD12C, TMA7, ATP5F1B, FLYWCH2, COX19, IL7, CCNE2, TMEM216, EOLA2, PGAP4, ENSG00000257252, RIMKLB, MACF1, PHB1, TTF1, ENSG00000164053,
GPR19, PTS, SRP14-DT, HACL2, RUBCN, DEPTOR, HROB, MCCC1, CFAP298-TCP10L, MUC13, AXDND1, LOC100996437, OARD1, COXFA4L3, MPHOSPH9, LRRC59, TRMT11, VIPAS39, GLMP, TRNAU1AP, FANCA, MYL12B, PCBP1, MRPL40, RSF1,
ADGRF1, SLC26A2, SLC35D4, SYNGR4, LSM8, RPUSD4, CUX1, LRBA, COPS7A, RNF11, KAT5, DNAJC13, RECQL, ACER2, SGMS1, UBXN8, PRH1, LOC100288637, HHLA2, UBR5, MROH7, TRIM36, FAM187A, FBXL19, SMC5,
ENSG00000277782, CSE1L-DT, NUP98, RBM7, TMEM41B, ENSG00000278144, SERAC1, PURG, GGPS1, EIF4E, SOX9, TMEM52, KPNB1, HSCB, NSD3, STT3A, SUPT3H, ZNF593, N4BP1, SMG5, LINC01750, CHURC1, SPRED2, MAPK1, FRA10AC1,
TRAPPC9, LTA4H, CSF1, POLE3, CREB3L2, F12, KAT6B, CASC11, CRADD, ARHGAP1, RBM15, CAV2-DT, GSPT1, AC073957.1, ENSG00000255139, TPST1, BCL2L15, GOLGA4, PLSCR4, P3H1, GNPAT, ARMC2, ENSG00000223473, AP001271.1, ESRP2,
ARHGAP32, CARD10, AC083880.1, AP1B1, CHERP, RNU2-17P, CIDECP1, NEK2-DT, DENND6A-DT, ENSG00000271853, PSEN2, AC008875.1, CCDC43, DNAAF4, AL021878.2, YWHAG, ARRB1, RPS6KB2, SMARCA2, STC2, AP001160.3, WDR3, RRAGA, ZFAND6, GSTZ1,
SLC25A48, SNRNP70, RHCE, AL449423.1, MRPL48, MTF1, MZF1, PRMT9, HERPUD2-AS1, ENSG00000255663, CCND1, MPG, MAP7-AS1, ENSG00000256591, GPRC5C, JAG1, SPAG4, WDR7, ZNF852, RRM2, MDC1, LONP1, ENSG00000223635, RUVBL2, ETV6,
ARL6IP4, GAPVD1, CCT6P1, FIGNL1, METTL8, AC134349.1, RNF44, SLC25A46, NUDCD2, EOLA1-DT, AC078929.1, AL021578.1, TM2D2, CEP63, SOX9-AS1, PTGES3, AC090360.1, SLC71A1, ADK, SGO1, ENSG00000264545, NDUFV2-AS1, CIAO3, NAA20, INO80C,
TXN, NCOA2, ARF4, CARF, CATSPERG, HNRNPH1, WAPL, ENSG00000254692, TACO1, SRRT, CDK11A, MED28, STX7, ENSG00000236643, MAPRE2, ENSG00000269054, ZNF41, ENSG00000260778, ENSG00000238058, ENSG00000272146, TBC1D10B, AC009118.2, PSMC3IP, RCC1L, SMIM30,
LRP3, HIRA, GLT8D1, AC013565.3, YIPF2, OSGEPL1, ARF3, ATAD3A, NARS1, ENSG00000261431, ST3GAL3, ILF3, ENSG00000235214, CHD1, UTP4, ZNF770, ACAD10, SRSF2, SHH, MYC, RNF4, NSUN4, AC099343.2, PISD, SNORD104,
SHROOM3, ZNF276, MAP2K5, TMEM105, AC010319.3, ENSG00000260608, ENSG00000242242, BCKDHB, COA1, TMEM168, MACO1, ADM, AL590787.1, SSR1, AL360012.1, ZNF224, ATIC, PURA, ATG16L2, ATP8B3, ENSG00000170919, SLC2A11, LINC01342, NEPRO-AS1, CEP43,
EOGT, STEAP1, RPL34-DT, MALSU1, ITFG2-AS1, NHEJ1, YIPF7, AC005523.1, PRC1, RPL7L1, ICE1, IGFL4, ASCC3, CEP68, EGR2, CYP1B1, LOC124900193, PFN4, CSPP1, ACACA, LAMTOR5-AS1, MAP3K9, RBM33, ESCO1, ENSG00000263307,
MST1, GALK2, PIWIL1, HAGH, NUP54, PTPRO, RPL34, TFAP2A, ANGEL2, AP1M1, EBAG9, TXNL4A, R3HDM2, TAGLN2, UTP3, MUC1, CLDN16, DOC2A, RGL2, SAR1B, ENSG00000145391, IGHMBP2, MAPK6-DT, NFYC, PRRC1,
TSTD1, KCNIP2-AS1, PSMG1, CBX3, KCNK1, LYPLA2, UCHL5, ENSG00000257839, ANXA2, ATP5MF-PTCD1, RNF187, NR2F6, ANKRA2, LRRC27, NLN, SLC9A1, RAB27A, ERGIC3, MRPL57, DKK1, HDAC11, PABPC1, ACAD9, PRELID1, ERVK3-1,
EFHC1, IDH1, RANBP1, C1GALT1, DLEU2, ZP3, SNRPC, ZBTB48, ATOSB, AC109322.1, DMAC2L, CLDN4, NUDT16, CRTC2, FOXD1, SMARCD2, MTERF1, GNL2, AC009163.7, ODAD1, PIGO, ESYT2, CAMTA2, ACAT1, TMEM243,
TBL3, HNRNPL, SLC22A4, LINC02361, MYL6, MGST2, GPX1, ENSG00000266969, KIF1C, ENSG00000254791, TMCO1, DHCR7-DT, ST13, BYSL, TEF, COX18, PSMG2, ENKUR, CNOT3, TMEM44, AL139412.1, LPCAT3, C17orf75, RAB11FIP2, SEMA3C,
SLC49A4, ENSG00000233483, AC009133.2, PIGP, TAF13, SIN3A, IPO13, CLCF1, SETD4, FAM228B, NDUFA8, PRPF31, POLRMT, PAM16, HNRNPUL1, ENSG00000277602, MLXIPL, ARL2BP, LGR5, BDP1, NPC2, ATP6V1D, ARHGEF37, IL5, SLPI,
DLGAP5, COA7, HOXA-AS3, ENSG00000274760, TNKS, WDR53, VMP1, ATG13, ZFP36L2, CNOT10, MTDH, ABCC5-AS1, LEMD3, RAB21, SP4, PIP4P1, ABR, PRORP, PLK2, ENSG00000257545, AF129075.2, GABPB1, TUBB4B, SLC27A4, ZBTB41,
RPL22L1, TYW1, ABTB3, GDF5, IRF3, ENSG00000282827, ESCO2, TRIM25, ENSG00000282682, P4HA1, ENSG00000253669, HAUS5, PRR13, C5orf24, DDX39B, CDC7, CCNG1, UBR4, KDSR, RAP1GDS1, GALNT4, ZKSCAN3, RSL24D1, RHOF, NUBPL,
RPL28, EHD2, AKIRIN2, ISL1-DT, ADNP, PRPSAP1, MMS22L, BISPR, CDC25A, POMT2, ENSG00000279140, POLR1F, DGAT1, CCDC90B, SLC15A4, TMEM200A, SSNA1, MAT2A, AC022098.2, ENSG00000269145, KAZALD1, CBX4, GATAD1, INTS10, LOC105372480,
TADA2A, PLXDC1, AL162311.3, POP7, PPP3CA, AC055811.3, PIGB, SPAST, ABCF2, TPP2, CDKL3, RN7SKP114, GPX2, MIR2276, NSMCE2, CBR3-AS1, ECM2, TPRA1, NUDCD3, FLT3LG, EFCAB6, MYO5C, FIP1L1, MOB1A, POLB,
JAK2, LY75-CD302, TRAPPC4, PHTF2, HNRNPD, EIF2AK3-DT, ZSCAN30, NUP93, BABAM1, ARG2, MFSD1, PPP6R1, PTPN23-DT, ENSG00000245059, ILF3-DT, ZFAND3, ENSG00000251298, ENSG00000237021, AL138760.1, SERPINB8, HSPA9, UBA52, USP48, ENSG00000273184, PPIL2,
TEC, MIR3939, CAPZA2, SCAF1, EIF2S3, GPS2, SYT17, CA13, ID2-AS1, MIF4GD, TIA1, JMY, ATP5MF, ATF5, PCOLCE-AS1, METTL27, GBA1LP, DCUN1D3, PLPPR2, SCAMP1, AL118558.3, EDRF1-DT, METTL6, MIR5696, TBC1D1,
VPS37A, RPS27, ZC3H15, CENPK, TADA2B, SRSF5, SLC44A1, AC007950.2, SLC37A4, GPR157, SPDL1, CMBL, CBX5, GUF1, RABGGTB, AFG2B, SMARCAL1, ATP6V0A1, ENSG00000267179, LEF1-AS1, MIR638, ZKSCAN8, THAP8, RPS8, NHLRC1,
RGS9, ME3, TAPBPL, ENSG00000255234, ALKBH3, CCNL2, AC119427.1, CHEK1, DNMBP, CEP57, ENSG00000245526, IQGAP2, SHQ1, DUT, PRMT5-DT, RFK, POLR2G, HBP1, EPCIP-AS1, CRY1, PCGF3, CTDSP2, ANKRD13C, ANP32A, SLC25A19,
HNRNPR, SLC60A2, CCN1, AC015795.1, TOB2, ZNF823, MAP3K5, RSPH3, AC005908.2, CDK4, FRMD5, ARPC4, JARID2, SRSF3, HILPDA-AS1, ENSG00000256950, EEPD1, FRMD3, HDAC4-AS1, PIN4, EBNA1BP2, ATP6V1G2, CCNDBP1, CD27-AS1, TKFC,
ZNF692-DT, DRAM2, PPP6R2, NDEL1, ARID4A, PDAP1, NFIA, DNAJC28, NAPEPLD, MOGS, PCNT, MANF, HNRNPA2B1, THEM4, RABAC1, FIS1, GPN3, RPL35A, ATP5F1E, SLC16A5, CXCL2, C19orf73, LAMTOR5, GRPEL1, JAK3,
COPS3, TIMM13, ZNF77, AKAP9, POLR1G, CHD2, RPL41, AP001267.1, ENSG00000259522, TAF6, SDR39U1, CENPX, CDC50A, ZFAND2B, ABT1, JMJD6, EIF3E, KIF22, TUBA1C, NELFB, PTPN4, MED26, RPL21P117, LNX2, ATP5MC1,
THAP9-AS1, UGT1A6, ENSG00000216775, MIR4754, AL355075.4, KBTBD4, SPINK4, EIF5A, YAE1, COG2, AGBL5-AS1, RABIF, PMEL, NFKBIL1, LYPLAL1-DT, SDCCAG8, GPR108, NAALADL2, LRRC56, VDAC1, INO80B-WBP1, SLC25A25, DNTTIP1, ESRP1, LEF1,
NOL11, CSNK1A1, ASF1A, UBQLN1, SLC35A2, ACP1, ENSG00000248092, ENSG00000251450, ZBTB35, EIF3H, RAB33B, ENSG00000261459, CIB2, LAMTOR2, OGFOD2, PTBP1, TAX1BP1, CYP2R1, BLVRB, ANKRD12, DENND2D, FRAT2, ZNF592, ENSG00000253695, B3GALNT2,
UCP2, EIF3J-DT, SARM1, NCAPG2, HMG20A, SLIRP-OT1, CLIC4, PUS10, ENSG00000260000, DGKZ, NEIL2, WDTC1, ZMAT2, NFIX, MIR3189, PBX1, DDX11, PPP1R3F, CSNK1G2, ENSG00000141979, ZNF597, ENSG00000279962, TRMT13, RAD9A, ZNF33A,
MARCHF6, ANXA7, TPT1, SLC38A10, SRCIN1, C4orf33, PACSIN2, REXO2, ENSG00000277830, HDHD3, RNF123, MIDN, S100A10, HNF4G, DNAL1, CNBP, MIR4522, ENSG00000238164, BEGAIN, CACNB2, RMDN1, AHCYL2, STK40, SLC39A6, TRIM27,
CYB5R4, CEP76, AC135048.3, PEX13, EIF3L, ARID4B, ENSG00000224467, FKBP15, MTHFD1, MYL6B, AC073842.2, CDK6-AS1, VILL, PRKAA1, FBXO16, SMTN, CLOCK, GLRX, POC1B-GALNT4, GMCL1, STRAP, CEMP1, LINC02980, UBC, RPL23AP79,
EXOSC9, EPM2AIP1, SNORD26, MBIP, ENSG00000279879, ZBED3-AS1, OXA1L-DT, ENSG00000249345, SMG1P1, ZFYVE16, NIPAL1, H2BC15, AGGF1, SNORD45C, DLGAP1-AS6, TMTC3, AC015849.2, TFR2, CADPS2, LINC03011, BBS7-DT, RPPH1, UFM1, RNU2-37P, TMED2,
RAB35, APOBEC3C, AC009097.2, POMP, ATF7IP, RSU1, CASC3, SELENOI, ITGB5, FBXO48, ENSG00000245768, HOXB6, ENSG00000252139, GAS5, GOLGA3, DYNLT1, LMO7, STXBP3, NFKBID, ENSG00000262633, MIR375, CPSF7, DPCD, SNRPA1-DT, KHDRBS1,
HGS, TEDC2, SNHG16, RAD23A, RCBTB2, P3H3, RAB26, NR2F1, NCOA4, CDKN1C, CDC26, HNF1A-AS1, SNORA57, ZHX1-C8orf76, AC093249.2, FAF2, STEAP2-AS1, GALNT12, RRP9, CHCHD3, TSTD3, SINHCAF, MRPL54, BUD31, IMPA2,
DNAJA3, AC129492.2, ARL14, CEP85, ATF7, MRPS21, ENC1, CHD4, VDR, KDM4B, MIR7111, AMZ2P1, LOC124903931, ENSG00000240790, LINS1, RHOBTB3, LINC01132, PANK1, ZC3HAV1L, PDCD11, SNHG8, SLC31A1, AKAP10, ENSG00000271784, TRAPPC6A,
BLOC1S4, MED19, ENSG00000224727, SLC35B4, ZNF771, TRIM4, AC133552.5, CLPB, ARAP1, PEX11A, TTPAL, ZRSR2, VMAC, ALDH6A1, RNU7-30P, MPI, ENSG00000281311, ZCCHC2, NUDT21, TRAK2, TRIM56, ZC3H12C, MAN1B1, MT1X, AC011468.5,
AC134772.1, MIX23, CTPS1, WDR76, RNFT1, KLHL18, PCBP4, ENSG00000278013, PCCA, CRCP, ENSG00000212127, COMMD1, DBF4, FZR1, ST6GAL2, SLC25A3, ISY1, XRCC6, ZBTB9, ENSG00000116957, ID2, CFAP69, CALM1, PARD6A, DSC2,
SLC38A9, TRIM8, APLF, LIN9, TM2D3, HSPE1-MOB4, DDB1, AGPS-DT, OTULIN, MXD1, UBE2E2-DT, FAN1, LOC100130612, EIF1AD, LRRC47, C12orf76, KCNQ1OT1, SERPINH1, HCP5, NOP16, RPF1, LRIF1, RARA, SNORC, DNAJC16,
JTB, BPTF, IQCK, NDUFA5, RNU11, KDM3A, MIR6089, SLC16A13, ANO6, PPP1R3D, ZNF407-AS1, ZNF207, PDK2, TUBB2B, SPOP, TMX2, LOC105274304, CACTIN, CD99P1, ELMOD2, SMIM12, MED12L, CCT7, PDE11A, PRMT1,
ACACB, INTS2, ENSG00000181222, SPRYD3, LYAR, ENSG00000249141, TMEM97, CEP55, ENSG00000230337, TMPOP2, PSMB8, ENSG00000271380, PIP4K2B, DST, RNU7-1, SLC25A40, NUP160, EDEM3, NR2C2, SLC12A2, POMT1, RDH10, RRP1, PLEK2, SYVN1,
DCAF13, POM121, ENSG00000236269, RASSF1-AS1, AMD1, MIR933, COA6, FBL, ENSG00000235280, NME1, MRPS23, PDF, GARS1, CLN6, ATAT1, ETV1, SREBF2, HDHD5-AS1, PSMB3, SMG7, LINC01089, RBM22, HIGD2A, LAMA3, CTDSPL2,
C1orf35, IGFL2, TMEM59, EIF2S1, ZC3H10, RILPL2, PPP1R7, SMG9, C1orf21-DT, AL359710.1, CCNYL1, LRRK1, ISL1, ENSG00000257512, C6orf141, AP3D1, YIF1A, ABHD1, CLN3, AC087239.1, LFNG, TPGS2, GARNL3, ANG, DMKN,
DSP-AS1, NSRP1, C8orf44, MICOS10, TARS1, MAPKAPK3, GSK3A, SRP54, RAG1, RANBP10, CPEB2-DT, WDR59, UQCC1, DNAJB4, TPM1, MAPKAPK5-AS1, LOC730098, RING1, RANBP3-DT, PPAN-P2RY11, AC010976.1, ENSG00000260874, ABHD17B, AC114271.1, KIF26A,
MALL, BUD13, GALT, ENSG00000273734, LSM4, AL583810.1, NAA15, RB1, SOD2, ANKFY1, ASIC1, INTS14, DNAJA2-DT, PRMT5, PSMG4, ARHGEF38, SREK1, ENSG00000247199, FBXO4, SMPD1, OXA1L, NMRAL1, AC126696.1, NME3, HSPBP1,
FUZ, RSL1D1, FBXW9, CA5BP1, CELF6, RSBN1L, ACTG1P25, SLC3A2, ECSIT, CYB561A3, AP003419.3, HIPK1-AS1, QPCTL, ENSG00000280440, SDF2, ING2, DNAAF19, HSDL2, ABRACL, HMGN4, LRWD1, IVD, PPP1R37, UBE2Q1, ZNF384,
AKAP1, NAA30, NR4A3, RUSF1, ZNF789, CDC42SE1, ZFP1, BCL2L11, CENATAC, SNORD84, SRGAP3, MRPS17, TMSB4X, APRT, ENSG00000257921, BZW1, LYRM1, ARSA, PGAP2, SH3BP5L, KIF1B, NCK1, ENSG00000230955, PLA2G2A, ACY1,
NAPA, ABI1, COPG1, CENPQ, DNAJA1, RNF149, KLHDC8B, AC004771.3, IPO9-AS1, METTL13, ENSG00000267340, AC090970.2, ADAMTSL5, PTTG1IP, AC068473.5, CCNG2, MYG1, GABARAPL1, AC004895.1, IPO4, UBE2QL1, RTF2, MTTP, ENSG00000267314, ENSG00000258704,
GPR137C, IDS, ERCC1, DBIL5P, CDKN2A, HAT1, MIRLET7I, TMEM161A, DNPEP, ENSG00000231294, CENPH, HADHA, KCTD9, ENSG00000267952, ALKBH4, SRPRA, AIRIM, SREK1IP1, ZBTB49, RPA2, HEXIM1, H2AC21, SNORD95, KRTCAP3, SUPV3L1,
ENSG00000275294, PPFIA3, ENSG00000272969, RBM6, PRRT1, KREMEN1, TSPAN5, TM4SF4, FIRRM, NMNAT3, LNCTAM34A, SHTN1, PGAM5, ZSWIM7, MIS18BP1, KRCC1, ALDH4A1, KIAA0753, DCAF6, ENSG00000167774, ARL14EP, SHARPIN, CD82, PJA2, B4GALT2,
MIB2, ILK, CCAR2, DTD1, AC023509.3, PAXBP1-AS1, CAMK2N1, PRDX4, ARMC1, DDX11-AS1, TBC1D17, ASPH, TXN2, RAP2A, SLC30A9, HERC1, INO80B, PEX12, H2AC25, TINAGL1, SURF1, KLHL20, GALNS, SLC38A11, ST3GAL4,
NRSN2, SLC24A1, YIPF4, FAM222A-AS1, AKAP1-DT, TCAF1, ACYP2, LRRC14, CFAP298, AC005921.2, ENSG00000268790, CCT6A, RBM28, ARL6IP6, VEGFA, PLAG1, ATP1A1, AMBRA1, TFB2M, SLC25A1, NDUFC1, EPC1, HLA-F-AS1, P3H2-AS1, MACROD1,
PIK3AP1, CNOT7, ENSG00000257718, TAF1A-AS1, SMIM26, NEK9, SF3B6, SPPL2A, MRPL34, MASTL, PCOLCE, ENSG00000196295, ANTXR2, UBA6, SART3, AFF4, PRDM10, RNASE4, ENSG00000279257, VPS13B-DT, VIRMA, NCLN, ZDHHC5, NCAPD3, MBP,
PCNX3, NDUFAF2, PPP1R13L, AC026124.2, FAHD2A, LIG4, MYL6B-AS1, TBX2, GLI1, SARS2, TOMM20, MLX, EID1, ESR2, TYW5, EOLA1, PHF19, MTREX, GALNT7, ERI2, TM4SF5, AKT1S1, STK4-DT, AC008608.2, SLC17A5,
TROAP, SLC33A1, SLC11A2, SLC25A39, AP5M1, TRIM5, MIR7155, MAPK6, ENSG00000223745, GALE, RUNDC3B, ANKRD46, ZC3H12A, AGR2, APH1A, MYCBP, EIF4ENIF1, FAM76B, EHF, ENSG00000274259, KMT5A, ARL15, ENPP3, VPS13B, SLC43A3,
RNF121, TBL1XR1, CPNE3, IGSF9, RASSF4, RNH1, POP5, NAA80, SNX21, ENSG00000264187, SNORD101, IGF2BP3, UBQLN1-AS1, SLBP, COX14, PIGM, TMEM183A, FBXO22, GSTCD, ENSG00000272677, SPICE1, RPL37, NPDC1, CWC25, SHISA5,
HENMT1, METTL18, ENSG00000273341, DUS4L, ENSG00000237276, SPATA33, ANKRD52, PPID, ENSG00000273433, ZNF740, ETNK1-DT, ENSG00000256028, YME1L1, C1RL-AS1, RIGI, GFI1B, PRDM1, RBCK1, TXNDC17, BSCL2, RPLP0, TRPT1, SAR1A, PEX39, WDR26,
TMEM60, C14orf119, AC005332.1, TIGD4, CLASP2, TNFSF9, NDUFV3, AC012150.1, ENSG00000140650, LRRC42, CPEB3, CNKSR1, EARS2, PIGO-AS1, C2orf92, KCNC3, NARF-AS2, AL163953.1, ENSG00000200084, H2BC26, LINC00886, CYP20A1, ADGRL1, HERPUD2, CEP192,
AL353801.3, RREB1, TAF8, HMBOX1, PTPN14, HP1BP3, OASL, HUS1, ENSG00000228432, HSD17B4, SYNCRIP, BBS9, ZNFX1, ZCCHC7, PRKRA, AL023803.3, HNRNPF, ENSG00000279227, NDUFB2, C1orf226, SEC31A, PITPNA-AS1, COMMD6, RPS13, FEM1A,
EIF2B4, LINC02983, ZNF473, TBC1D13, MIR378A, TFAM, UBTF, ZNF337-AS1, AURKB, MHENCR, TIGD1, ABCA17P, STX5-DT, ZNF598, AASS, ST7-OT4, MGME1, RPL13, CPLANE2, PNKP, SLC60A2-DT, LYPD4, TRA2A, SIRAL2, MSL3P1,
DUSP6, KLC4, DGLUCY, PACSIN3, SLC25A53, DDC, RPS15, BCCIP, SNORD48, AL353771.1, NDUFC2, DMRTC2, MROH7-TTC4, METTL2A, SRP72, KRIT1, FBXL18, ZC3H7A, ANKS4B, DHCR24, CDK5RAP3, WBP4, CFAP36, ENSG00000259943, TTLL12,
BACC1, PKP4, VPS33B, PCYT1A, VPS33B-DT, USP35, ENSG00000260526, NCDN, PNPLA8, PTK2B, PRXL2B, UBE2D3, ZGRF1, ENSG00000270177, CCNO-DT, DYNC2I2, TMC4, KLF6, ALDH1A2, TBCA, MAP3K9-DT, DR1, TJP3, MTHFD2L, TOMM40L,
FANCD2, AC025766.1, NEDD4, TWNK, XRRA1, GMPR2, RPS28, ITPKA, AC022509.3, ENSG00000272752, AC020891.1, PITX2, DNPEP-AS1, YJU2B, SULT1C2, SMG1P3, AC254633.1, SKIC2, ENSG00000260657, CUL3, EHD4, LETMD1, ZNF747-DT, THBS3, AL049597.2,
ARL16, TAF1A, UBIAD1, VSIG10, POLR2B, C1RL, BCL7B, ENSG00000275645, NEK11, PHF23, ENSG00000233203, POLL, LSM5, ENSG00000250061, PPT2-EGFL8, TOMM70, ZNF341-AS1, MAP2K3, ILF2, AC069185.1, ACADVL, LZTS3, ING1, WASF2, PUF60,
HIRIP3, ENSG00000277108, DDR1, BBX, CRAMP1, ENSG00000246560, AC091271.1, NPM3, C5orf22, ETFA, VARS2, PARPBP, ENSG00000205622, RN7SL2, NARF, ATL1, DNAJA2, YWHAE, TMEM87B, FBXO36, ENSG00000279692, THSD4, S100A14, NIFK-AS1, ENSG00000258748,
EMC1, DBI, NDUFA3, UBE2T, MRTFA, POLR2H, MIR2113HG, NUDT5, ENSG00000227775, TMCC3, AIMP1, BBS7, ZNF785, RRM2B, CEP89, DDX59, PON2, ABCA15P, SNHG1, ITGA3, COPZ1, GABARAPL2, ENSG00000186184, ENSG00000225760, ENSG00000280193,
COQ6, TCF19, CPNE8, AC011815.1, TRIM32, DHDDS, ACAT2, CFAP119, ENSG00000263917, BCAR3, SLC9B2, STAMBP, STIP1, LINC01315, GFM1, CFDP1, ZNF44, EPB41, ENSG00000272869, AC009403.2, DHRS4-AS1, ANAPC2, EXOC6B, PYCR2, CSTB,
ZSCAN2, PPP2R3B, AC002470.1, RABGEF1, ENSG00000260018, ZBED5-AS1, GRWD1, RPGR, ENSG00000259238, ATP1A3, GMDS-DT, TELO2, ENSG00000277427, GSTM4, RICTOR, ERP44, ULK3, RBM39, EHD1, MFAP1, SLC30A1, ZNF324, ENSG00000232104, CACYBP, HS3ST3B1,
BCL2L12, MYO1A, GTF3C2-AS2, HNMT, ENSG00000271361, TP53BP1, CDK17, TBC1D15, USP45, ZFAND3-DT, ZNF622, TBK1, TIMM22, PNKD, ENSG00000279699, FEM1B, VTI1A, EXOC4, RNU6-993P, IKBKB, ALDH3A1, GOLIM4, SP8, MAN1B1-DT, HPS3,
TCF3, SNORA78, LNPEP, ENSG00000235042, IL18R1, SMC1A, VPS9D1, RO60, RN7SKP193, ENSG00000261423, TOMM40, BECN1, ZBTB4, FTSJ3, KDM5A, C1orf50, SHMT1, SNRNP35, LINC01778, CCDC191, NIPSNAP2, SLC39A13, ABHD13, THG1L, HINT2,
CLTC, PDIA3, FAABTP, MTARC2, ZNF273, FAM151B-DT, RBM5, AP2S1, MON1A, ENSG00000258474, GCNT3, ARHGEF18, BAIAP3, UBA6-DT, ENSG00000259788, HYOU1, HNRNPK, LCMT1, ENSG00000259132, NUP50-DT, ZSCAN5A-AS1, ADPRHL1, ENSG00000272980, MICA, UTP11,
SOCS4, TMEM259, TUBB8, NUDT22, MED23, POLR2M, MRPL17, SLF1, RAD18, TMPRSS4, WDCP, SF3B4, OCIAD1, NEDD9, NBPF1, UBE2H, RPS5, ZNF324B, ENSG00000273340, AL353708.3, UPP1, RNU6-1301P, CEBPA, SEMA3F, DFFB,
HDAC8, SHB, PHLDA1, MBNL1, CLSTN1, PTMA, GDAP1, CENPU, DECR2, ENSG00000254635, H4C1, MVD, AC008443.4, FANCI, ZNF589, CRTC3-AS1, HSD17B1-AS1, OSBPL9, LURAP1L, UGT8, CEP250, ENSG00000280426, RHBDD1, PPM1G, AC009309.1,
SLC25A23, PITPNB, MIR4512, CFAP210, RUSF1-DT, ENSG00000180071, ENSG00000115239, ARPC1A, PAFAH2, DLG4, PYCR3, RAB5B, AC110285.5, MRPS16, CNPY4, MAF1, ADGRE2, TEDC1, KLHL35, UROS, SLC29A4, NUP133, C2orf15, SC5D, FNIP1,
SRI, GCDH, PTGR2, CCT6B, CFAP418-AS1, BTN2A2, STARD10, NECTIN3, FBXO8, ID1, RASL11A, STT3A-AS1, APOBEC3D, ADGRG6, IER5, CCDC142, KIAA0319, MRGBP, AMPD3, PROX1, GLG1, LTN1, ZNRF2, RNY1, AC016257.1,
PIAS3, LNP1, ENSG00000100101, HES4, LINC01126, PRRC2A, ENSG00000234494, PIH1D1, UCKL1, INVS, LOC105371006, TSTD2, PMPCB, ZNRD2, MMACHC, IKBIP, PRKAG1, BRK1, GFER, AP4B1, AL138762.1, GNG5, FAM161B, PEAK1, AC007881.3,
PDIK1L, HYAL3, SEC11A, IRGQ, ASB6, IFT22, STRIP2, GOSR1, ENSG00000258101, RSRP1, AC104534.1, HSPBAP1, SENP1, ACSL1, ENSG00000262583, SKIC3, AL355001.2, ZNF654, MTBP, ENSG00000259827, DLX6, PGLS-DT, PIKFYVE, LDHA, PMF1,
EXOC7, RAD50, DDX19A-DT, HELQ, DIAPH1, GDPGP1, SEC24A, THADA, RPL32P3, MFN2, SKP1, WDR75, EPOR, TUBG1, ZBED4, OTULIN-DT, HARBI1, CTDP1-DT, HMOX2, RALB, ASF1B, RTN4, AL627171.1, ZDHHC17, MYO10,
CLCN6, NUP50, TAX1BP3, AC010504.1, CDC27, INTS7, TXNL1, RPAP3, RMP64, TM2D1, WDR6, ENSG00000234690, AC002310.2, SLTM, CWC27, IL5RA, ENSG00000272933, RBFOX2, ZNF148, TMTC2, COQ10B, CSNK1G3, TMED4, CLK2, PPARD,
COPS2, LRRC23, RGS5, FLYWCH1, KIAA0586, KLHDC2, ENSG00000239911, ZNF281, ACADSB, WRAP53, DHX29, MRPS18C, SH3BGRL3, TTI2, DRC10, ENSG00000215067, ADGRL1-AS1, DTYMK, RAB17-DT, RPL5, SH2D6, NADK, PSMD3, SUMO1, ZFAND2A-DT,
CHCT1, CDK6, AL161756.1, HSP90AA1, H2BC12, CNOT2, SLC33A2, NPAT, CLTA, MAP1A, MIR3678, HPS5, CDKN1B, L3HYPDH, INTS4, EFCAB14, C4orf46, ZNF700, AC074044.1, SDCBP2, APOBEC1, TMEM222, TSSC4, SMARCAD1-DT, KIF16B,
C18orf54, OAT, LTBR, VPS37B, PSME2P3, EWSAT1, Z98752.4, ASCC1, PATL1, EME1, TRUB2, HEATR1, LOC105369167, HOXB9, LINC00479, SESN1, ENSG00000279689, CD44, PIP4K2C, HIBCH, CYREN, ENSG00000196741, PPP3CB-AS1, NDUFS1, CEP112,
PPFIBP2, CBR1, GAPDH, ENSG00000267858, NUP214, HDAC4, NFE2L2, MINDY4, REEP6, TNPO3, PCBP2, Z93241.1, ATF3, TMEM39B, BBLN, ENSG00000259467, ENSG00000260233, PKP2, SLC9A3-OT1, DHRS4L2, PGM1, LOC101929609, POR, ANKIB1, PSMD12,
RPRD2, THOC6, UNC45A, EXOSC10, RFX3, ZNF860, ACTB, POU2AF3, ICE2, C12orf57, SUMF2, ENSG00000272762, TRIM23, U47924.2, ATG2B, CCDC124, ENO3, CDKN3, ECH1, PRELID2, PLA2G15, AC110769.2, KDM6A, PIGBOS1, HOXC5,
AC079949.2, ERCC3, RPL18, OSER1, CAPRIN2, TMEM150A, PCDH1, ZNF843, NECTIN2, METTL15, ZNF410, GGA1, COQ7, PXN-AS1, OPA3, LINC00112, PDK4, DNAJB14, HSPA14, ARF6, HRAS, BCAS2, PTCD1, OGFOD1, EMC10,
SDHB, CDKN2C, SNHG18, ENSG00000273217, CEP152, DNAJC25, IGFL2-AS1, LIN54, SPATA1, PIK3C2B, TRPC4AP, HMGA1, POLDIP3, TTC21A, PADI4, BUB1B, ZBTB3, NEK5, MPDU1, PIP5K1B, LIPT2, SLC43A2, ULBP2, CNGA1, ZSCAN25,
ENSG00000258311, USP28, TAOK2, STX5, BAHD1, PIF1, ALDH18A1, DEDD2, CYP51A1-AS1, BTF3, NUP58, CLASP1, WSB1, AP002433.1, AKTIP, FBXO5, RALGDS, TP53I3, WDPCP, ALG13, TSGA10, ENSG00000266904, MKLN1, SIGMAR1, PRKAR1A,
EME2, MESD, EPS8, PDE4A, ARFIP1, KDM4A, CATSPERD, ISG20, ZMPSTE24, PLIN3, MBTPS1, HPS6, ATM, SYT8, FAM3D, ENSG00000246323, POLD3, AKAP3, PHOSPHO2, CDIN1, TSC22D4, SLC25A42, ARNT, QNG1, BX323046.1,
BICD1, AC145285.3, EXOC5, GNAI2, ASH1L, IL4I1, GPR35, CORO7-PAM16, TMEM127, EFNA1, KCNQ4, EIF2B5, GOLGA5, COQ8A, ABCA3, CWC22, SWSAP1, RN7SL346P, SLC38A6, TSPAN17, ECE1, FOSB, GALNT8, DHX38, ENSG00000249650,
MRPL24, WDR33, SLIRP, RBFA, VPS28, PATL2, JKAMP, HIPK1, ATP6V0E1, SLC26A6, TRIM2, AMDHD1, MIR22HG, EMC1-AS1, ENSG00000230866, ENSG00000233246, AC008897.2, GRK4, FBXW8, NUP188, RPF2, DIP2B, WDR18, STPG4, MIR301B,
SNAPC5, MKNK1, BLOC1S2, SELENOS, MPRIP, ACOT8, WDR35-DT, SH2D7, HOXA11-AS, VCL, CYB5D1, CARNMT1, MARK2, SEC14L1, DCLRE1B, ANAPC13, WDR54, CLCN5, URM1, SPTBN4, EIF2AK4, GPAT3, AC022364.1, ENSG00000203321, RNF130,
PLK3, TAF9, ENSG00000275688, C6orf120, NDUFS3, CAP1, BRCA1, ENSG00000255513, PNN, BAHCC1, ELF1, EIF4A3, VIRMA-DT, ARHGEF3, VPS4B, ENSG00000280046, SLMAP, PIK3C2A, SLC38A7, LOC105372165, AL031432.3, ITGB1BP1, ZMYM1, BRAT1, ENSG00000257489,
MED18, RANBP6, CFAP65-AS1, SRRM3, RN7SL181P, DGCR8, NDUFS7, ENSG00000244879, AGPS, TENT5A, TMEM203, SKAP2, BUD13-DT, DMXL2, ENSG00000224786, RDH10-AS1, CCT2, MPC2, NUDT3, STX6, PARK7, ERBB3, DENND5B-AS1, COIL, LOC101928965,
DCLRE1C, HNRNPDL, PRKAB1-AS1, NUP93-DT, ENSG00000261420, BRD7, UBE2M, METTL26, ENSG00000224311, C11orf71, WDR81, PARP1, DPH5-DT, AL139288.1, MAIP1, MRPL2, CNOT4, ZNF652-AS1, ZMYM5, KIN, GATA6, C18orf32, METTL4, ZC3HAV1, RALA,
ATP1B1, ENSG00000271538, AL645941.3, UNC5B-AS1, TAF15, UBTD2, H4C8, LINC02889, DCAF11, SNX33, MYL11, SUCO, FAHD1, FBXO42, ZFP91, PTPRG, LINC01465, FKBP5, RIPK1, AATF, ENSG00000272772, TXNRD1, ENSG00000237054, B2M, RBBP5,
HOMER1, HID1, ZHX1, ABHD17C, ISCA1, STK17A, UBE2C, ENSG00000204055, C12orf75, RPL21, SRRM2-AS1, SLC35H1, LOC93429, SNRPF-DT, TXNDC11, NUSAP1, NOL12, RAD54B, YBX3, UQCC6, VTRNA1-1, RAB40C, ACTR6, F11R, SNAPC4,
SPRED1, TLCD1, AL031665.2, SPATA2, IRF2BP1, H2AC12, LINC01354, PALS1, RFC1, FTO, ENSG00000259595, VAMP1, MEF2D, MRPL49, BRAP, MRPL33, TIMM44, PRR5L, CFAP57, ENSG00000214900, MED30, ARL13B, PSMA3-AS1, CTH, ZNF263,
CASP6, INAFM1, RGL1, HEXA-AS1, SNUPN, ENSG00000159239, PRKAB1, LOC127814295, AREL1, PFDN5, ATP1A1-AS1, LOC101929657, SLC35A4, AC010761.6, AGFG2, LOC100506235, OTUD4, ENSG00000283299, SNRNP200, KNL1, FAU, TDP2, ENSG00000224086, MIPEP, C2orf68,
GAU1, AC125494.1, GIPC2, CCSER1, TOGARAM1, POU2F1, FAM184A, SLC2A4, MCM3, LRRC8A, FOSL1, TUT4, ENSG00000223734, WDR35, HSD17B2, TSLIG3C, COL17A1, TSN, WDR93, STARD6, KDM8, APAF1, IPO11, BCL2, SMG7-AS1,
RPAIN, ENSG00000259641, ENSG00000272172, ARPIN, RPL18A, CRYBG2, MED24, AVPI1, TCTN3, HCG9, AL121790.2, PTCH1, ENSG00000256643, RNASEK, Z95114.4, ARRDC2, ANTKMT, KBTBD3, ALG10, ASL, ENSG00000229970, ZNF490, LASP1, NDUFA11, COG3,
AL392046.1, EEF1E1, CDA, CFAP184, DBF4B, KDM2B, FSTL4, DSTN, PITPNM1, FIZ1, ENSG00000272195, MTIF3, TIMM9, XRN2, MBD4, ZNF524, ENSG00000231154, LINC01133, ZNF587B, TRERF1, ZBTB34, PPM1H, FAM185A, BOLA3-DT, SUPT16H,
SEPTIN2, TAMM41, SYF2, CHMP5, SLC35B3, SLC1A3, CYBC1, CHMP4A, ENSG00000251445, GULP1, ID3, ATAD2B, LINC02614, PA2G4, SH2B2, ADAP1, NDUFAB1, NRM, RTKN2, NDUFAF6, PDCD2L, ENSG00000261886, FAM117A, ZNF232-AS1, RAB5A,
ENSG00000270604, RMI1, WFDC3, SETD3, AAAS, GJB3, SLC9A5, ENSG00000270024, LPXN, SND1, AC051619.7, SH3PXD2B, WEE1, MLKL, PTGES3L-AARSD1, ZBTB38, ZNF501, DDA1, MTND1P22, GINS1, C15orf40, UQCC5, RPL10A, ELAC2, TCTA,
ZNF385A, XPNPEP3, AC137834.2, SDAD1P1, HOXB-AS3, ENO1, ROPN1L, OPLAH, RASA1, ZC2HC1C, KIF2A, SEPTIN9, SEC24C, MRPL51, SAP30-DT, PANK2, AC020765.2, INCA1, TUBGCP5, AP1S1, CFAP263, PRCP, MGST1, JSRP1, MTRES1,
FAAP24, SNX8, MIR4783, ZNF37BP, SH2D3C, RAB1A, DDX23, NUF2, AL080276.2, HMGN1, DIAPH3, IDH1-AS1, HOXA9, CSNK2B, PLBD1, ZNF778, CYP26B1, PSCA, PBLD, XPO1, MLXIP, IL6ST-DT, AC019131.1, SEC14L2, PRKG1-AS1,
TRMT44, BTNL8, ENSG00000233797, DDX5
